Set: PMC10335698-pone.0285806.s007.xlsx-DMKN-shRNA KD Vs ShSrc-Unnamed 7 AR
Species: Homo sapiens
Database: Enrichr library Rummagene transcription factors
Study: PMC10335698
Set type: gene sets mined from supplementary tables of open-access papers
Resource: https://rummagene.com/

Genes (168):
ABHD3 ACOXL ANAPC11 ARGLU1 ARHGAP35 ARRDC2 ATP5ME BACH1 BUB3 CBLN4 CCR10 CD300LG CFAP68 CLEC4D COIL CRYBA1 CUL1 DARS1 DCST1 DNAJC5G DNASE2 DRAP1 ELK4 EMC4 ENKD1
EVPL EXOC1L EXOSC2 FAM50A FHIP2A FNIP2 FOXC1 GAMT GATC GDF11 GMFB GTF3C6 H2BC11 HNRNPA1 HNRNPA1L2 HNRNPA1L3 HRH2 IDS IGF2BP2 IRF9 JTB KLHL15 LMLN LMNB2 LTV1
LZTFL1 MACROH2A2 MARCHF8 MBNL2 MECP2 MOSPD3 NDUFAB1 NECAB1 NFKBID NIT1 NKX6-1 NOL8 NUDT9 NXT2 ONECUT1 OR4F17 OR4F4 OR4F5 PACRG PAIP2 PC PDLIM1 PGA3 PGA4 PGA5
PMS1 PPP2R5E PRMT7 PRPF39 PRR14 PSMC6 RASL11A RBKS RBM18 RBMX RBMX2 RIPPLY2 RMDN3 RNF135 RNF20 RPL13A RPP14 RUFY3 SEPTIN1 SERF1A SERF1B SET SETMAR SETSIP SLA2
SLC25A14 SLC25A40 SLC35E3 SLC67A2 SMN1 SMN2 SNRPD1 SPA17 SPACA1 ST6GALNAC5 STAT2 STIP1 STK11 SUDS3 SULT1C3 SULT1C4 TAGAP TCFL5 TEX13C TMA16 TMEM191B TMEM191C TMEM202 TMEM212 TSLIG3C
TTC8 UBE3B UGT1A1 UQCR11 USP17L1 USP17L10 USP17L11 USP17L12 USP17L13 USP17L15 USP17L17 USP17L18 USP17L19 USP17L2 USP17L20 USP17L21 USP17L22 USP17L24 USP17L25 USP17L26 USP17L27 USP17L28 USP17L29 USP17L3 USP17L30
USP17L4 USP17L5 USP17L6P USP17L7 USP17L8 USP9Y VNN1 VPS4A XKR9 ZC3H4 ZC3H6 ZIC5 ZNF189 ZNF48 ZNF493 ZNF600 ZNF622 ZNF846
